positive regulation of xenophagy
Caenorhabditis elegans, Gene Ontology annotations

Any process that activates or increases the frequency, rate or extent of xenophagy.

Identifier: GO:1904417
Synonyms: up regulation of xenophagy; up-regulation of xenophagy; upregulation of xenophagy
Parent terms: is a positive regulation of macroautophagy; is a positive regulation of defense response; is a positive regulation of response to external stimulus; is a regulation of xenophagy
Regulates: positively regulates xenophagy
Aspect: biological process
Evidence codes: IMP mutant phenotype

Genes annotated directly (1):
- hlh-30 (Helix-loop-helix protein 30): acts upstream of or within, IMP (happens during cellular response to toxic substance) PMID:27875098
